# Synovitis

Organism: Homo sapiens
Source: DisGeNET, all sources
Class: Disease or Syndrome

Score 0.3 or more (3):
COL2A1, HLA-B, POMC

Score 0.1 to 0.3 (9):
- BRAF (B-Raf proto-oncogene, serine/threonine kinase)
- CRP (C-reactive protein)
- IL6 (interleukin 6)
- MAP2K1 (mitogen-activated protein kinase kinase 1)
- PTPN11 (protein tyrosine phosphatase non-receptor type 11)
- TNF (tumor necrosis factor)
- LPIN2 (lipin 2)
- POLR3A (RNA polymerase III subunit A)
- NOD2 (nucleotide binding oligomerization domain containing 2)

Score below 0.1, mostly text-mined (185):
IL1B, IL17A, MMP3, PRTN3, ICAM1, IL4, VEGFA, IFNG, IL1A, IL1RN, CXCL8, IL10, IL18, SPP1, STAT3, CD44, CRYGD, GNAQ, HMGB1, MFAP4, MMP13, NGF, PTGS1, CCL8, CDR3,
TNFSF11, ADIPOQ, TMEM60, CMC1, ACLY, ADAM8, ADORA2A, AGER, AGTR2, AQP1, AREG, BTF3P11, C4BPA, CAPG, CD14, TNFRSF8, CD47, CD58, CD68, CDH11, CECR, CHI3L1, CISH, CLU, CCR5,
CCR6, CCR7, COMP, CPB1, CPB2, CSF1, CSF1R, CSTB, CCN2, DHCR24, DOCK2, DPP4, TYMP, EDN1, EFNA5, EGFR, F2R, F2RL1, FGFR3, FLT4, FN1, FOLR2, MTOR, GLI3, GPI,
HLA-DRB1, HPN, HSD11B1, TNC, IKBKB, IL5, IL15, IDO1, CXCL10, LGALS3, MAOB, MC3R, CD46, MDM2, CXCL9, MMP9, MT-CO1, GADD45B, MYH2, NMT1, DDR2, TNFRSF11B, SERPINE1, PAPPA, PDCD1,
PF4, PIK3CA, PIK3CB, PIK3CD, PIK3CG, PIP, PLAU, PLG, PRKAA1, PRKAA2, PRKAB1, PRNP, PRSS2, MOK, RPS23, S100A8, SAA3P, CCL2, CCL5, XCL1, SDC4, SFRP1, SOAT1, SRM, SRMS,
STAT1, STAT4, TAC1, PRDX2, TGFA, TGFBI, TGM2, THBS1, TIMP1, TLR2, TLR4, TNFAIP3, TP53, TRAF1, TRAF6, TRPC5, TTR, VCAM1, VEGFC, FZD5, MARCO, TNFSF13, NR1I2, SOCS3, PKD2L1,
CD163, ABCB6, CXCL13, TNFSF13B, DKK1, TNFRSF13B, SMUG1, PLA2G15, PTPN22, IL37, CD274, SLC40A1, DCXR, LARS1, ACSS2, RETN, SPHK2, CIP2A, CARD14, SLC52A2, MINDY4, ACCS, SAAL1, PRAP1, PWAR1,
IL34, IL23R, SIK1, GPBAR1, SLC5A12, MIR23A, MIR23B, MIR29A, TRAP, SIK1B

UMLS: C0039103
